# CSK

Organism: Homo sapiens
Source: miEAA, miRTarBase mature

microRNAs (32):
hsa-miR-1180-3p, hsa-miR-1233-5p, hsa-miR-140-5p, hsa-miR-1908-5p, hsa-miR-24-3p, hsa-miR-3148, hsa-miR-3151-5p, hsa-miR-3180, hsa-miR-3180-3p, hsa-miR-3194-5p, hsa-miR-3196, hsa-miR-4258, hsa-miR-4505, hsa-miR-4707-3p, hsa-miR-4747-3p, hsa-miR-541-3p, hsa-miR-5787, hsa-miR-6511b-5p, hsa-miR-654-5p, hsa-miR-663a, hsa-miR-671-5p, hsa-miR-6768-3p, hsa-miR-6769a-5p, hsa-miR-6769b-5p, hsa-miR-6787-5p,
hsa-miR-6811-5p, hsa-miR-6816-5p, hsa-miR-7113-5p, hsa-miR-873-5p, hsa-miR-92a-2-5p, hsa-miR-92b-5p, hsa-miR-9500
